MAP2K6 (mitogen-activated protein kinase kinase 6)
Homo sapiens, KEA3, PhosD.All library

Content: substrates predicted by PhosD

Predicted substrates (129):
ABL1 AKT1 AKT3 ATM BCAR3 CAMKK2 CAPNS1 CBL CDK1 CDK9 CHUK CSNK2A1 CSNK2A2 CUL3 DYNC1H1 DYRK1B E2F7 EEF2K EGFR ELK1 ELK3 FYN GPN1 GRB2 GRK2
GRK5 GSK3A H1-1 H1-5 HSF1 HSF2 HSF4 IGF1R IKBKB IKBKE INPP5D INSR IRAK1 KMT2C LCK LIMK1 LRRK1 LRRK2 LYN MACF1 MAP2K1 MAP2K3 MAP2K4 MAP2K6 MAP2K7
MAP3K10 MAP3K14 MAP3K20 MAP3K3 MAP3K4 MAP3K5 MAP3K7 MAP3K8 MAPK1 MAPK11 MAPK12 MAPK13 MAPK14 MAPK15 MAPK3 MAPK8 MAPKAPK2 MAPKAPK3 MAPKAPK5 MKNK1 MKNK2 MTOR NEK6 NFATC1 NFATC4
NFKB1 NFKB2 NTPCR PAK6 PDPK1 PIK3CA PIK3CB PKN1 PLA2G4A PLCB1 PLCB2 PRKCB PRKCD PRKCQ PRKCZ PRKDC PRP4K PTK2B PTPN6 RAF1 RASGRP3 RELA RELB RET RGS3
RIPK3 RPS6KA3 RPS6KA4 RPS6KA5 RUNX2 RUVBL1 RUVBL2 SH2D1A SHC1 SMARCAD1 SMG1 SPI1 SQSTM1 SRC SRI SRPK1 SRPK3 STAP1 STAT1 STAT3 STAT4 STK39 TAOK2 TBK1 TGFBR1
TOLLIP TP53 TRRAP VCP
